Organism: Homo sapiens
Source: miEAA, miRTarBase mature

microRNAs (55):
- hsa-miR-106a-5p
- hsa-miR-106b-5p
- hsa-miR-1227-3p
- hsa-miR-1306-5p
- hsa-miR-150-5p
- hsa-miR-17-5p
- hsa-miR-186-3p
- hsa-miR-1915-3p
- hsa-miR-1976
- hsa-miR-20a-5p
- hsa-miR-20b-5p
- hsa-miR-302a-3p
- hsa-miR-302b-3p
- hsa-miR-302c-3p
- hsa-miR-302d-3p
- hsa-miR-302e
- hsa-miR-3622a-5p
- hsa-miR-372-3p
- hsa-miR-373-3p
- hsa-miR-412-3p
- hsa-miR-4269
- hsa-miR-4279
- hsa-miR-4438
- hsa-miR-4715-3p
- hsa-miR-4722-3p
- hsa-miR-4726-3p
- hsa-miR-4731-5p
- hsa-miR-4740-3p
- hsa-miR-4772-3p
- hsa-miR-498-5p
- hsa-miR-5089-5p
- hsa-miR-512-3p
- hsa-miR-519d-3p
- hsa-miR-520a-3p
- hsa-miR-520b-3p
- hsa-miR-520c-3p
- hsa-miR-520d-3p
- hsa-miR-520e-3p
- hsa-miR-526b-3p
- hsa-miR-548az-5p
- hsa-miR-548t-5p
- hsa-miR-5589-5p
- hsa-miR-615-3p
- hsa-miR-619-5p
- hsa-miR-6504-3p
- hsa-miR-6506-5p
- hsa-miR-6715b-5p
- hsa-miR-6727-3p
- hsa-miR-6747-3p
- hsa-miR-6764-5p
- hsa-miR-6767-3p
- hsa-miR-6778-3p
- hsa-miR-6840-3p
- hsa-miR-7151-3p
- hsa-miR-93-5p

microRNA set: GOLGA2
